Organism: Dictyostelium discoideum
Source: Gene Ontology annotations
Aspect: cellular component
Evidence codes: IBA biological aspect of ancestor; IDA direct assay; IEA electronic annotation; ISS sequence or structural similarity

Genes annotated directly (8):
- shmt2 (serine hydroxymethyltransferase): located in, ISS
- mppB: located in, IDA PMID:18603769; IEA
- DDB_G0285011 (hypothetical protein): is active in, IBA | located in, ISS; IEA
- DDB_G0277049: located in, ISS
- lpd (dihydrolipoamide dehydrogenase): located in, IEA; ISS PMID:15003488
- mppA: located in, IEA | part of, IDA PMID:18603769
- fszA: located in, IDA PMID:14665465; IEA
- fszB: part of, IDA PMID:14665465

Genes annotated directly: is active in, IBA (20):
DDB_G0274657 DDB_G0274351 adkB argC DDB_G0283061 DDB_G0289557 DDB_G0286199 DDB_G0290089 DDB_G0284343 DDB_G0287281 DDB_G0295743 pitrm1 DDB_G0291281 gltA DDB_G0287811 argB exdl2B exdl2A cshA DDB_G0289461

Genes annotated directly: located in, ISS; IEA (15):
bkdB etfa echs1 DDB_G0289475 mtyrS mocs1 bloc1s1 DDB_G0290997 tufM argJ DDB_G0278459 grpE acn9 DDB_G0288729 DDB_G0270818

Genes annotated directly: located in, IEA (26):
- mpheS (phenylalanine-tRNA ligase)
- etfb (electron transfer flavoprotein beta subunit)
- bkdA (3-methyl-2-oxobutanoate dehydrogenase)
- mmetS (methionine-tRNA ligase)
- gcdh (glutaryl-CoA dehydrogenase)
- pdhC (dihydrolipoamide acetyltransferase)
- mtrpS (tryptophan-tRNA ligase)
- maspS (aspartate-tRNA ligase)
- DDB_G0287711 (hypothetical protein)
- pdhB (pyruvate dehydrogenase E1 beta subunit)
- bkdC (branched-chain alpha-keto acid dehydrogenase E2 component)
- mccA (3-methylcrotonyl-CoA:carbon dioxide ligase alpha subunit)
- ogdh (2-oxoglutarate dehydrogenase, E1 subunit)
- mccB (3-methylcrotonyl-CoA:carbon dioxide ligase beta subunit)
- DDB_G0293946 (DUF339 family protein)
- ndufa9
- asnS2 (asparagine-tRNA ligase)
- sod2 (superoxide dismutase)
- DDB_G0275669 (hypothetical protein)
- mileS (isoleucine-tRNA ligase)
- aatA (aspartate aminotransferase)
- glud1 (NAD-dependent glutamate dehydrogenase)
- DDB_G0285899 (alanine aminotransferase)
- mhisS (histidine-tRNA ligase)
- pccA (propanoyl-CoA:carbon dioxide ligase alpha subunit)
- guf1 (GTP-binding protein)

Genes annotated directly: is active in, IBA | located in, IEA (12):
- DDB_G0277307 (peptidase S16, Lon protease family protein)
- argD (acetylornithine 5-aminotransferase)
- DDB_G0278063 (peptidase S16, Lon protease family protein)
- DDB_G0283293 (hypothetical protein)
- lyrm7 (LYR motif-containing protein 7)
- hspA (chaperonin 60)
- DDB_G0283003 (hypothetical protein)
- DDB_G0288265 (chaperonin 10)
- DDB_G0275311
- pdhA (pyruvate dehydrogenase E1 alpha subunit)
- DDB_G0288137
- trmt5 (tRNA -methyltransferase)

Further genes annotated to more specific terms (45):
DDB_G0283823 mrpl21 DDB_G0283273 mrpl16 DDB_G0293090 mrpl53 mrpl2 DDB_G0290147 mrpl14 mrpl11 DDB_G0273771 DDB_G0288209 mrpl34 DDB_G0281601 DDB_G0292286 mrpl17 mrpl27 DDB_G0292882 DDB_G0274959 mrps7 mgm101 DDB_G0283275 DDB_G0275673 DDB_G0279963 mrps2
dnajc19 mrpl15 DDB_G0281699 DDB_G0273295 mrps14 DDB_G0289469 DDB_G0274407 DDB_G0278195 DDB_G0272140 DDB_G0275829 mrpl3 DDB_G0268114 timm16 mrps4 DDB_G0269762 DDB_G0283861 DDB_G0290311 DDB_G0290299 DDB_G0279527 mrpl6

GO term: mitochondrial matrix
The gel-like material, with considerable fine structure, that lies in the matrix space, or lumen, of a mitochondrion. It contains the enzymes of the tricarboxylic acid cycle and, in some organisms, the enzymes concerned with fatty acid oxidation.
Identifier: GO:0005759
Synonyms: mitochondrial lumen
Parent terms: is a intracellular organelle lumen; part of mitochondrion
Child terms with annotated genes: PAM complex, Tim23 associated import motor (3); mitochondrial ribosome (41); mitochondrial processing peptidase complex (3); mitochondrial nucleoid (2)
